Organism: Caenorhabditis elegans
Source: Gene Ontology annotations
Aspect: molecular function
Evidence codes: ISS sequence or structural similarity

Genes annotated directly (1):
- taf-7.1 (TAFII55 protein conserved region domain-containing protein): enables, ISS PMID:11566890

GO term: histone acetyltransferase regulator activity
Binds to and modulates the activity of histone acetyltransferase.
Identifier: GO:0035034
Synonyms: histone acetylase regulator activity
Parent terms: is a enzyme regulator activity
